Gene list: negative regulation of epidermal growth factor receptor signaling pathway (GO:0042059)
Species: Caenorhabditis elegans
Database: WormEnrichr library GO Biological Process GeneRIF Predicted zscore
Set type: genes predicted for the term from their co-expression with genes already linked to it

Genes (200):
adr-1, afd-1, ama-1, apc-17, arid-1, atg-2, atm-1, attf-3, bltp-2, C06B8.7, cam-1, cand-1, cbp-1, cdh-4, chc-1, chd-3, chd-7, cip-2A, citk-1, cmtr-1, cnk-1, cnt-2, cogc-1, coh-1, copb-2,
crb-1, daf-2, dcp-66, denn-4, depd-5, dhhc-8, din-1, dip-2, dpy-21, dpy-22, dpy-28, ebax-1, eel-1, efn-4, egl-27, emb-4, emb-5, emc-1, epg-5, epi-1, F25B4.3, F39C12.1, F46H5.4, F54B3.1, F55F10.1,
fbn-1, fhip-1, fzr-1, gck-4, gei-4, gei-8, gex-2, gex-3, H05C05.1, hcp-1, hecd-1, hex-3, hmp-1, hmr-1, hpo-11, hrpr-1, hrpu-1, hrpu-2, hsp-3, lam-1, lam-2, larp-1, let-363, let-418, let-526,
let-711, let-765, lin-13, lin-36, lin-38, lin-49, lpd-3, lrk-1, lrp-2, lst-6, M03C11.3, magu-1, mask-1, math-33, mel-28, mep-1, mig-38, mrck-1, mtm-10, mtm-3, mtm-5, myrf-2, npp-21, npp-3, npp-7,
ntl-4, nurf-1, pad-1, par-4, pat-3, pcf-11, pezo-1, phkg-1, picd-1, pis-1, plx-1, pole-1, pop-1, ppm-1.D, pqn-15, pqn-20, pqn-41, pqn-65, pqn-80, pqn-87, prp-8, R06F6.8, rbc-1, rbc-2, rga-4,
rhgf-3, rig-4, rme-8, sam-10, sax-2, sax-7, scc-2, scc-3, sdc-3, sea-2, sel-2, set-16, sfa-1, sftb-1, sma-1, sma-9, smc-3, smc-4, smk-1, smrd-1, snrp-200, soap-1, spc-1, spt-5, sptf-3,
src-1, ssl-1, sur-2, swsn-4, swsn-7, syd-2, T24B8.7, T28C6.7, taf-1, taf-6.2, tat-5, tcer-1, ten-1, tftc-1, tlk-1, tmem-131, tol-1, top-2, trr-1, tsct-2, ttc-7, ubr-5, uggt-1, unc-33, unc-40,
unc-70, uso-1, vab-1, vab-10, vgln-1, vps-11, vps-13D, vps-15, vps-50, wdfy-3, wnk-1, wve-1, Y32H12A.8, Y48G1C.8, Y50D7A.8, Y59C2A.2, Y60A3A.11, Y71G12B.13, Y75B8A.19, Y75B8A.6, Y79H2A.3, Y92H12A.5, Y92H12BM.1, zfp-1, zoo-1
